HFE-transferrin receptor complex
Sus scrofa, Gene Ontology annotations

A protein complex containing at least HFE and a transferrin receptor (either TFR1/TFRC or TFR2), proposed to play a role in the sensing of transferrin-bound Fe (Fe2-Tf) on the plasma membrane to regulate hepcidin transcription.

Identifier: GO:1990712
Parent terms: is a plasma membrane signaling receptor complex
Aspect: cellular component
Evidence codes: IBA biological aspect of ancestor; IEA electronic annotation

Genes annotated directly (1):
- HJV (hemojuvelin BMP co-receptor): part of, IBA; IEA

Genes annotated directly: part of, IEA (4):
- HFE (homeostatic iron regulator)
- TF (transferrin)
- TFR2 (transferrin receptor 2)
- TFRC (transferrin receptor)
